Organism: Saccharomyces cerevisiae S288C
Source: Gene Ontology annotations
Aspect: molecular function
Evidence codes: IDA direct assay

Genes annotated directly (2):
- DNA2 (bifunctional ATP-dependent DNA helicase/ssDNA endodeoxyribonuclease DNA2): enables, IDA PMID:18593712
- RAP1 (DNA-binding transcription factor RAP1): enables, IDA (part of G-quadruplex DNA formation) PMID:8052638

GO term: telomeric G-quadruplex DNA binding
Binding to telomeric G-quadruplex DNA structures, in which groups of four guanines adopt a flat, cyclic Hoogsteen hydrogen-bonding arrangement known as a guanine tetrad. The stacking of guanine tetrads results in G-quadruplex DNA structures in telomeres.
Identifier: GO:0061849
Parent terms: is a telomeric repeat DNA binding; is a G-quadruplex DNA binding
